# LRRC3-DT

Organism: Homo sapiens
Source: Enrichr library lncHUB lncRNA Co-Expression
Set type: genes whose expression correlates most with the named gene across public RNA-seq samples
Resource: https://amp.pharm.mssm.edu/lnchub/

Genes (100):
- DLEC1 (DLEC1 cilia and flagella associated protein)
- TTC36 (tetratricopeptide repeat domain 36)
- F10 (coagulation factor X)
- A1BG (alpha-1-B glycoprotein)
- ABCG5 (ATP binding cassette subfamily G member 5)
- GCKR (glucokinase regulator)
- MASP2 (MBL associated serine protease 2)
- FETUB (fetuin B)
- ITIH4 (inter-alpha-trypsin inhibitor heavy chain 4)
- DDTL (D-dopachrome tautomerase like)
- C8B (complement C8 beta chain)
- APOC3 (apolipoprotein C3)
- PROZ (protein Z, vitamin K dependent plasma glycoprotein)
- F12 (coagulation factor XII)
- ABCB4 (ATP binding cassette subfamily B member 4)
- ASGR2 (asialoglycoprotein receptor 2)
- LEAP2 (liver enriched antimicrobial peptide 2)
- CYP4F2 (cytochrome P450 family 4 subfamily F member 2)
- HPX (hemopexin)
- ETFB (electron transfer flavoprotein subunit beta)
- SLC10A1 (solute carrier family 10 member 1)
- PXMP2 (peroxisomal membrane protein 2)
- UPB1 (beta-ureidopropionase 1)
- PON1 (paraoxonase 1)
- CLDN14 (claudin 14)
- KLKB1 (kallikrein B1)
- UROC1 (urocanate hydratase 1)
- IL27 (interleukin 27)
- SERPINA10 (serpin family A member 10)
- DCXR (dicarbonyl and L-xylulose reductase)
- F2 (coagulation factor II, thrombin)
- RBP4 (retinol binding protein 4)
- HAAO (3-hydroxyanthranilate 3,4-dioxygenase)
- GALT (galactose-1-phosphate uridylyltransferase)
- PLGLB2 (plasminogen like B2)
- HSPB9 (heat shock protein family B (small) member 9)
- CPB2 (carboxypeptidase B2)
- ANG (angiogenin)
- SPRYD4 (SPRY domain containing 4)
- IGSF23 (immunoglobulin superfamily member 23)
- LPA (lipoprotein(a))
- SERPINA4 (serpin family A member 4)
- MAT1A (methionine adenosyltransferase 1A)
- PLGLB1 (plasminogen like B1)
- F7 (coagulation factor VII)
- CCL16 (C-C motif chemokine ligand 16)
- PIPOX (pipecolic acid and sarcosine oxidase)
- SERPINC1 (serpin family C member 1)
- ADH1A (alcohol dehydrogenase 1A (class I), alpha polypeptide)
- GCDH (glutaryl-CoA dehydrogenase)
- CYP8B1 (cytochrome P450 family 8 subfamily B member 1)
- MLXIPL (MLX interacting protein like)
- LRRC3 (leucine rich repeat containing 3)
- CA5A (carbonic anhydrase 5A)
- C8A (complement C8 alpha chain)
- DNAJC25 (DnaJ heat shock protein family (Hsp40) member C25)
- OXER1 (oxoeicosanoid receptor 1)
- ASPDH (aspartate dehydrogenase domain containing)
- TCP10L (t-complex 10 like)
- APOA5 (apolipoprotein A5)
- ALB (albumin)
- ITIH1 (inter-alpha-trypsin inhibitor heavy chain 1)
- HSD17B6 (hydroxysteroid 17-beta dehydrogenase 6)
- FXYD1 (FXYD domain containing ion transport regulator 1)
- SPP2 (secreted phosphoprotein 2)
- GLYCTK (glycerate kinase)
- RDH16 (retinol dehydrogenase 16)
- ACBD4 (acyl-CoA binding domain containing 4)
- HAGH (hydroxyacylglutathione hydrolase)
- RTP3 (receptor transporter protein 3)
- ACOT12 (acyl-CoA thioesterase 12)
- ABCG8 (ATP binding cassette subfamily G member 8)
- ASGR1 (asialoglycoprotein receptor 1)
- RGN (regucalcin)
- UGT2B10 (UDP glucuronosyltransferase family 2 member B10)
- AMBP (alpha-1-microglobulin/bikunin precursor)
- APOC4-APOC2 (APOC4-APOC2 readthrough (NMD candidate))
- TFR2 (transferrin receptor 2)
- SLC38A3 (solute carrier family 38 member 3)
- HAO1 (hydroxyacid oxidase 1)
- MST1 (macrophage stimulating 1)
- SARDH (sarcosine dehydrogenase)
- SLC27A5 (solute carrier family 27 member 5)
- REEP6 (receptor accessory protein 6)
- APOC1 (apolipoprotein C1)
- C8G (complement C8 gamma chain)
- AFM (afamin)
- APOC4 (apolipoprotein C4)
- F11 (coagulation factor XI)
- F9 (coagulation factor IX)
- GAMT (guanidinoacetate N-methyltransferase)
- NR1I3 (nuclear receptor subfamily 1 group I member 3)
- CFHR2 (complement factor H related 2)
- PROC (protein C, inactivator of coagulation factors Va and VIIIa)
- APOA1 (apolipoprotein A1)
- FUOM (fucose mutarotase)
- SLC22A1 (solute carrier family 22 member 1)
- AGXT (alanine--glyoxylate aminotransferase)
- PFKFB1 (6-phosphofructo-2-kinase/fructose-2,6-biphosphatase 1)
- FTCD (formimidoyltransferase cyclodeaminase)
